Organism: Homo sapiens
Source: miEAA, GO Annotations indirect mature

microRNAs (164):
hsa-let-7b-5p hsa-miR-1-3p hsa-miR-10a-5p hsa-miR-10b-5p hsa-miR-1199-5p hsa-miR-1225-3p hsa-miR-1228-5p hsa-miR-1233-3p hsa-miR-124-3p hsa-miR-1247-3p hsa-miR-1256 hsa-miR-125b-5p hsa-miR-126-5p hsa-miR-1273h-5p hsa-miR-129-5p hsa-miR-1292-3p hsa-miR-1323 hsa-miR-133a-3p hsa-miR-133b hsa-miR-141-5p hsa-miR-149-3p hsa-miR-15a-5p hsa-miR-15b-5p hsa-miR-16-1-3p hsa-miR-16-5p
hsa-miR-181a-5p hsa-miR-181b-5p hsa-miR-181c-5p hsa-miR-181d-5p hsa-miR-1827 hsa-miR-183-3p hsa-miR-186-5p hsa-miR-195-5p hsa-miR-223-3p hsa-miR-2467-3p hsa-miR-26b-5p hsa-miR-3065-3p hsa-miR-30b-3p hsa-miR-30c-1-3p hsa-miR-30c-2-3p hsa-miR-31-3p hsa-miR-3122 hsa-miR-3182 hsa-miR-3190-5p hsa-miR-339-5p hsa-miR-340-5p hsa-miR-34b-3p hsa-miR-34c-3p hsa-miR-3606-5p hsa-miR-3613-3p
hsa-miR-3614-5p hsa-miR-3617-3p hsa-miR-3622a-3p hsa-miR-3622b-3p hsa-miR-3646 hsa-miR-3662 hsa-miR-3678-3p hsa-miR-3689a-3p hsa-miR-3689b-3p hsa-miR-3689c hsa-miR-3689d hsa-miR-371b-5p hsa-miR-373-5p hsa-miR-377-5p hsa-miR-383-3p hsa-miR-3912-5p hsa-miR-3913-5p hsa-miR-3924 hsa-miR-3926 hsa-miR-3929 hsa-miR-424-5p hsa-miR-4262 hsa-miR-4303 hsa-miR-432-5p hsa-miR-4421
hsa-miR-4433a-3p hsa-miR-4452 hsa-miR-4468 hsa-miR-4478 hsa-miR-450a-1-3p hsa-miR-455-3p hsa-miR-4649-3p hsa-miR-4659a-3p hsa-miR-4659b-3p hsa-miR-4684-5p hsa-miR-4693-3p hsa-miR-4697-3p hsa-miR-4698 hsa-miR-4722-5p hsa-miR-4728-5p hsa-miR-4756-3p hsa-miR-4768-3p hsa-miR-4778-3p hsa-miR-4795-3p hsa-miR-484 hsa-miR-485-5p hsa-miR-493-5p hsa-miR-497-5p hsa-miR-500a-3p hsa-miR-500b-3p
hsa-miR-505-5p hsa-miR-541-3p hsa-miR-544b hsa-miR-548ae-3p hsa-miR-548ah-3p hsa-miR-548aj-3p hsa-miR-548am-3p hsa-miR-548aq-3p hsa-miR-548j-3p hsa-miR-548o-3p hsa-miR-548s hsa-miR-548x-3p hsa-miR-555 hsa-miR-5582-3p hsa-miR-5586-3p hsa-miR-5587-5p hsa-miR-5699-3p hsa-miR-591 hsa-miR-593-3p hsa-miR-6086 hsa-miR-6134 hsa-miR-615-3p hsa-miR-616-5p hsa-miR-6499-3p hsa-miR-6500-3p
hsa-miR-6502-3p hsa-miR-6513-5p hsa-miR-6516-5p hsa-miR-654-5p hsa-miR-665 hsa-miR-6732-3p hsa-miR-6740-3p hsa-miR-6748-3p hsa-miR-6751-3p hsa-miR-6760-3p hsa-miR-6765-3p hsa-miR-6779-5p hsa-miR-6780a-5p hsa-miR-6785-5p hsa-miR-6788-5p hsa-miR-6799-5p hsa-miR-6808-5p hsa-miR-6818-3p hsa-miR-6838-5p hsa-miR-6849-3p hsa-miR-6851-5p hsa-miR-6880-5p hsa-miR-6883-5p hsa-miR-6884-5p hsa-miR-6893-5p
hsa-miR-6895-3p hsa-miR-7106-5p hsa-miR-7152-5p hsa-miR-7160-5p hsa-miR-7162-3p hsa-miR-7847-3p hsa-miR-7850-5p hsa-miR-7854-3p hsa-miR-7977 hsa-miR-8064 hsa-miR-887-5p hsa-miR-888-5p hsa-miR-9-5p hsa-miR-940

microRNA set: ESCRT III complex (GO:0000815)
